maltose metabolic process
Homo sapiens, Gene Ontology annotations

The chemical reactions and pathways involving the disaccharide maltose (4-O-alpha-D-glucopyranosyl-D-glucopyranose), an intermediate in the catabolism of glycogen and starch.

Identifier: GO:0000023
Synonyms: malt sugar metabolic process; malt sugar metabolism; maltose metabolism
Parent terms: is a disaccharide metabolic process
Child terms with annotated genes: maltose catabolic process (1)
Aspect: biological process
Evidence codes: IC inferred by curator

Genes annotated directly (1):
- GAA (alpha glucosidase): involved in, IC PMID:9505277

Further genes annotated to more specific terms (1):
MGAM
